protein-cysteine S-myristoyltransferase activity (GO:0019705)
Mus musculus, miEAA, GO Annotations indirect mature

microRNAs (30):
mmu-miR-10a-5p mmu-miR-10b-5p mmu-miR-1195 mmu-miR-1199-5p mmu-miR-139-5p mmu-miR-149-5p mmu-miR-181a-5p mmu-miR-298-5p mmu-miR-3082-5p mmu-miR-3089-5p mmu-miR-3094-5p mmu-miR-329-3p mmu-miR-339-5p mmu-miR-342-3p mmu-miR-34b-5p mmu-miR-362-3p mmu-miR-376c-3p mmu-miR-377-3p mmu-miR-425-5p mmu-miR-466g mmu-miR-493-3p mmu-miR-5135 mmu-miR-574-5p mmu-miR-665-3p mmu-miR-706
mmu-miR-709 mmu-miR-760-3p mmu-miR-804 mmu-miR-883a-5p mmu-miR-9-5p
